# HDAC6 (histone deacetylase 6) (part 2 of 3)

Organism: Homo sapiens
Source: GTRD 20.06
Method: at least one ChIP-seq meta-cluster of the factor in the promoter, -1000 to +100 bp from the transcription start site

Bound genes, continued:
ENSG00000257767, ENSG00000257800, ENSG00000257921, ENSG00000258017, ENSG00000258082, ENSG00000258101, ENSG00000258120, ENSG00000258186, ENSG00000258325, ENSG00000258539, ENSG00000258568, ENSG00000258666, ENSG00000258674, ENSG00000258704, ENSG00000258777, ENSG00000258813, ENSG00000258935, ENSG00000259060, ENSG00000259068, ENSG00000259171, ENSG00000259349, ENSG00000259353, ENSG00000259409, ENSG00000259522, ENSG00000259595,
ENSG00000259641, ENSG00000259685, ENSG00000259725, ENSG00000259742, ENSG00000259784, ENSG00000259788, ENSG00000259943, ENSG00000259953, ENSG00000260018, ENSG00000260148, ENSG00000260170, ENSG00000260274, ENSG00000260282, ENSG00000260342, ENSG00000260498, ENSG00000260537, ENSG00000260608, ENSG00000260641, ENSG00000260669, ENSG00000260735, ENSG00000260742, ENSG00000260851, ENSG00000261071, ENSG00000261202, ENSG00000261348,
ENSG00000261416, ENSG00000261427, ENSG00000261437, ENSG00000261459, ENSG00000261471, ENSG00000261485, ENSG00000261595, ENSG00000261717, ENSG00000261884, ENSG00000261886, ENSG00000262481, ENSG00000262633, ENSG00000262651, ENSG00000262879, ENSG00000263020, ENSG00000263293, ENSG00000263307, ENSG00000263396, ENSG00000263627, ENSG00000263809, ENSG00000263884, ENSG00000263917, ENSG00000263934, ENSG00000263963, ENSG00000264138,
ENSG00000264187, ENSG00000264668, ENSG00000264714, ENSG00000264772, ENSG00000264920, ENSG00000265257, ENSG00000265690, ENSG00000266202, ENSG00000266441, ENSG00000266575, ENSG00000266904, ENSG00000266969, ENSG00000267001, ENSG00000267002, ENSG00000267036, ENSG00000267140, ENSG00000267142, ENSG00000267179, ENSG00000267228, ENSG00000267265, ENSG00000267340, ENSG00000267385, ENSG00000267475, ENSG00000267581, ENSG00000267676,
ENSG00000267699, ENSG00000267751, ENSG00000267905, ENSG00000268061, ENSG00000268133, ENSG00000268282, ENSG00000268364, ENSG00000268751, ENSG00000268758, ENSG00000268784, ENSG00000268858, ENSG00000269054, ENSG00000269514, ENSG00000269646, ENSG00000269749, ENSG00000269921, ENSG00000269961, ENSG00000270177, ENSG00000270316, ENSG00000270393, ENSG00000270412, ENSG00000270433, ENSG00000270604, ENSG00000270673, ENSG00000270927,
ENSG00000271040, ENSG00000271099, ENSG00000271109, ENSG00000271192, ENSG00000271361, ENSG00000271380, ENSG00000271404, ENSG00000271482, ENSG00000271581, ENSG00000271727, ENSG00000271741, ENSG00000271784, ENSG00000271853, ENSG00000271857, ENSG00000271938, ENSG00000272057, ENSG00000272081, ENSG00000272086, ENSG00000272145, ENSG00000272146, ENSG00000272162, ENSG00000272192, ENSG00000272195, ENSG00000272277, ENSG00000272459,
ENSG00000272524, ENSG00000272525, ENSG00000272556, ENSG00000272562, ENSG00000272657, ENSG00000272662, ENSG00000272663, ENSG00000272677, ENSG00000272692, ENSG00000272741, ENSG00000272752, ENSG00000272772, ENSG00000272869, ENSG00000272888, ENSG00000272916, ENSG00000272969, ENSG00000273004, ENSG00000273025, ENSG00000273155, ENSG00000273217, ENSG00000273269, ENSG00000273272, ENSG00000273331, ENSG00000273341, ENSG00000273345,
ENSG00000273472, ENSG00000273654, ENSG00000273734, ENSG00000273782, ENSG00000274760, ENSG00000274769, ENSG00000274922, ENSG00000275294, ENSG00000275646, ENSG00000276067, ENSG00000276087, ENSG00000276100, ENSG00000276116, ENSG00000276141, ENSG00000276229, ENSG00000276302, ENSG00000276413, ENSG00000276427, ENSG00000276556, ENSG00000276873, ENSG00000277072, ENSG00000277502, ENSG00000277511, ENSG00000277524, ENSG00000277599,
ENSG00000277602, ENSG00000277764, ENSG00000277809, ENSG00000278013, ENSG00000278050, ENSG00000278144, ENSG00000278797, ENSG00000278986, ENSG00000279093, ENSG00000279097, ENSG00000279140, ENSG00000279212, ENSG00000279255, ENSG00000279259, ENSG00000279329, ENSG00000279363, ENSG00000279368, ENSG00000279407, ENSG00000279491, ENSG00000279539, ENSG00000279584, ENSG00000279605, ENSG00000279613, ENSG00000279689, ENSG00000279691,
ENSG00000279879, ENSG00000279886, ENSG00000279901, ENSG00000279976, ENSG00000280028, ENSG00000280106, ENSG00000280138, ENSG00000280161, ENSG00000280163, ENSG00000280186, ENSG00000280194, ENSG00000280255, ENSG00000280277, ENSG00000280326, ENSG00000280367, ENSG00000280440, ENSG00000280987, ENSG00000281010, ENSG00000281311, ENSG00000281348, ENSG00000282527, ENSG00000282682, ENSG00000282827, ENSG00000282907, ENSG00000282988,
ENSG00000283142, ENSG00000283143, ENSG00000283233, ENSG00000283339, ENSG00000283352, ENSG00000283445, ENSG00000283529, ENSG00000283563, ENSG00000283580, ENTPD1-AS1, ENTPD3-AS1, ENTPD4, ENTPD6, ENY2, EOGT, EOMES, EP300, EP400P1, EPAS1, EPB41L3, EPB41L4A, EPC1, EPC2, EPCIP-AS1, EPHA1,
EPHA2, EPHB1, EPHB6, EPM2A, EPM2A-DT, EPM2AIP1, EPOP, EPRS1, EPS15, EPS15-AS1, EPS15L1, EPSTI1, ERAL1, ERAP1, ERBB2, ERBIN, ERCC1, ERCC5, ERCC6L2, ERCC6L2-AS1, ERCC8, ERF, ERGIC2, ERGIC3, ERH,
ERI2, ERICH6, ERICH6-AS1, ERMARD, ERN1, ERN2, ERO1B, ERP29, ERP44, ERV3-1, ERVK3-1, ERVMER34-1, ESAM, ESAM-AS1, ESCO1, ESPN, ESRP1, ESRP2, ESYT1, ESYT2, ETF1, ETFA, ETHE1, ETNK1, ETNK1-DT,
ETNPPL, ETS1, ETV2, ETV3, ETV6, EVI5, EVI5L, EWSAT1, EXO5, EXOC2, EXOC4, EXOC7, EXOC8, EXOSC2, EXOSC3, EXOSC5, EXOSC6, EXOSC7, EXT1, EXTL3, EYA1, EYA3, EZH2, EZR-AS1, F12,
FAAP100, FAAP24, FABP5P3, FABP6, FADS1, FADS2, FADS3, FAF1, FAHD1, FALEC, FAM114A2, FAM117A, FAM120A, FAM120AOS, FAM131B, FAM133B, FAM135A, FAM151B, FAM151B-DT, FAM161B, FAM162A, FAM171B, FAM174B, FAM174C, FAM187A,
FAM193B, FAM21EP, FAM222B, FAM227B, FAM228B, FAM229A, FAM43A, FAM47E, FAM53A, FAM76A, FAM76B, FAM78A, FAM81A, FAM86B3P, FAM86C2P, FAM8A1, FAM91A1, FANCA, FANCD2, FARS2, FARSB, FASN, FASTKD3, FASTKD4, FAU,
FAUP4, FAXC, FBF1, FBN1, FBN1-DT, FBP1, FBRS, FBXL12, FBXL13, FBXL16, FBXL17, FBXL18, FBXL19, FBXL19-AS1, FBXL3, FBXL6, FBXL8, FBXO11, FBXO15, FBXO24, FBXO28, FBXO30, FBXO31, FBXO34, FBXO34-AS1,
FBXO4, FBXO42, FBXW11, FBXW5, FBXW9, FCAMR, FCER2, FCRLA, FDX2, FDXR, FEM1AP3, FEN1, FER, FERMT3, FERRY3, FES, FGD4, FGF18, FGF4, FGFR1, FGFR1OP2, FH, FHDC1, FHL1P1, FHL3,
FIBCD1, FIBIN, FIBP, FILIP1L, FIS1, FJX1, FKBP10, FKBP11, FKBP2, FKBP5, FKBP8, FKBP9, FKTN, FKTN-AS1, FLAD1, FLCN, FLI1, FLJ30679, FLJ38576, FLNA, FLT4, FLYWCH2, FMC1, FMC1-LUC7L2, FMNL2,
FNBP4, FNDC11, FNDC3A, FNDC3B, FNIP1, FNTA, FOS, FOSB, FOSL2, FOXD1, FOXJ1, FOXJ2, FOXJ3, FOXK1, FOXK2, FOXL1, FOXL2, FOXL2NB, FOXN3, FOXO3, FPGS, FRA10AC1, FRG1, FRG1-DT, FRG1HP,
FRMD4B, FRMD6-AS1, FRS3, FSCN1, FSCN3, FST, FTH1, FTL, FUBP1, FUCA2, FUOM, FURIN, FUS, FXN, FYTTD1, FZD8, G0S2, G2E3, G3BP1, G3BP2, GAA, GABBR2, GABPA, GABPB1, GABRE,
GAD1, GADD45A, GADD45B, GADD45G, GADD45GIP1, GALC, GALK2, GALNT1, GALNT11, GALNT12, GALNT16, GALNT6, GAPDH, GAPVD1, GAR1, GAR1-DT, GAREM2, GARIN5A, GARS1, GART, GAS5, GAS7, GATAD2A, GATC, GATM,
GBA1, GBF1, GBX2, GCA, GCAT, GCC1, GCC2, GCDH, GCFC2, GCGR, GCH1, GCHFR, GCLC, GCN1, GCNT1, GCSAM, GDA, GDAP2, GDF10, GDF15, GDF9, GEMIN2, GEMIN4, GEMIN6, GET1,
GET3, GET4, GFI1, GFI1B, GFM2, GFOD1, GFUS, GGA3, GGCT, GGCX, GGPS1, GGTA1, GHET1, GHR, GID4, GIHCG, GIPC1, GIPC2, GIPR, GIRGL, GIT2, GK5, GLB1L, GLE1, GLI2,
GLIS3, GLMN, GLO1, GLOD4, GLRX5, GLS, GLTP, GLUD1P2, GLUL, GLYCTK, GLYR1, GMCL1, GMDS, GMDS-DT, GMNN, GMPPA, GMPPB, GNA13, GNA15-DT, GNAI1, GNAI2, GNAI3, GNAO1, GNAO1-DT, GNAS,
GNAS-AS1, GNAZ, GNB1L, GNB2, GNGT2, GNL2, GNPNAT1, GOLGA1, GOLGA2, GOLGA3, GOLGA4, GOLGA5, GOLM2, GOLPH3, GORAB, GORAB-AS1, GORASP2, GOSR2, GOT1, GOT1-DT, GPAM, GPANK1, GPATCH2, GPATCH3, GPATCH8,
GPBP1, GPBP1L1, GPCPD1, GPHN, GPHRA, GPHRB, GPI, GPN1, GPN2, GPR146, GPR157, GPR160, GPR161, GPR176, GPR176-DT, GPR199P, GPR83, GPR89P, GPRC5A, GPRC5C, GPRIN2, GPSM3, GPX1, GRAMD1B, GRAMD1C,
GRAMD2A, GRAMD2B, GRB2, GRB7, GREB1, GRHL2, GRHL3, GRIN2A, GRIN3B, GRK3-AS1, GRK4, GRK5, GRK6, GRM3, GRM4, GRPEL1, GRSF1, GRWD1, GS1-24F4.2, GSAP, GSDMD, GSK3A, GSK3B, GSK3B-DT, GSTK1,
GSTM3, GSTM4, GSTO1, GSTO2, GSTP1, GSTZ1, GTF2A1, GTF2A1-AS1, GTF2A2, GTF2B, GTF2H2C, GTF2H3, GTF2H5, GTF2IRD1, GTF2IRD2B, GTF3C3, GTF3C4, GTF3C5, GTF3C6, GTPBP2, GTPBP3, GTPBP4, GTPBP8, GTSF1, GUCY1A1,
GULP1, GUSBP1, GUSBP11, GXYLT1, GYG1, H1-10, H1-2, H1-4, H2AC11, H2AC12, H2AC17, H2AC20, H2AC25, H2AC6, H2AC7, H2AX, H2AZ1, H2BC11, H2BC12, H2BC13, H2BC14, H2BC17, H2BC18, H2BC21, H2BC26,
H2BC3, H2BC4, H2BC5, H2BC6, H2BC7, H3-3B, H3C10, H3C11, H3C12, H3C4, H3C9P, H4C1, H4C12, H4C16, H4C2, H4C4, H4C5, H4C6, H4C8, H6PD, HAAO, HACD1, HACD2, HACD3, HACD4,
HACE1, HACL1, HADHA, HADHB, HAGHL, HAMP, HAPLN4, HAPSTR1, HARBI1, HAS1, HAS3, HAUS2, HAUS4, HAUS5, HAUS5-DT, HAUS8, HAVCR1, HAX1, HBA1, HBE1, HBG2, HBS1L, HCFC1R1, HCG18, HCG20,
HCG27, HCLS1, HCP5, HDAC1, HDAC2, HDDC2, HDGF, HDHD5, HDHD5-AS1, HDLBP, HEATR5A, HEATR5A-DT, HECTD1, HECTD3, HECTD4, HELB, HELQ, HELZ2, HEMK1, HEMK2, HENMT1, HERC3, HERC4, HERC6, HES2,
HES5, HEXIM1, HEXIM2, HEY1, HEY2, HGS, HHAT, HHATL, HIBADH, HIC1, HIF1A, HIF1A-AS3, HIF1AN, HIGD2B, HIKESHI, HINFP, HIPK1, HIPK1-AS1, HIPK2, HIRA, HIRIP3, HIST1H3B, HJV, HK1, HK3,
HLA-A, HLA-B, HLA-C, HLA-DMA, HLA-DPA1, HLA-DPB1, HLA-DQA1, HLA-F, HLA-V, HLTF-AS1, HMG20A, HMG20B, HMGA1, HMGA2, HMGB2, HMGB3P22, HMGCL, HMGCR, HMGN2, HMGN4, HMMR, HNRNPA1, HNRNPA1P49, HNRNPA1P70, HNRNPA2B1,
HNRNPA3, HNRNPAB, HNRNPC, HNRNPD, HNRNPDL, HNRNPF, HNRNPH1, HNRNPH3, HNRNPL, HNRNPR, HNRNPUL1, HNRNPUL2, HNRNPUL2-BSCL2, HOMER1, HOMER2, HOOK2, HOXA7, HOXB-AS1, HOXB-AS3, HOXB2, HOXB6, HOXB7, HOXB8, HP1BP3, HPCAL1,
HPGD, HPS1, HPS3, HR, HRH1, HRK, HS3ST3A1, HSD11B1-AS1, HSD11B2, HSD17B1-AS1, HSD17B6, HSDL1, HSF2BP, HSP90AA1, HSP90AB1, HSPA12A, HSPA1A, HSPA1B, HSPA1L, HSPA4, HSPA5, HSPA5-DT, HSPA6, HSPA8, HSPA9,
HSPB6, HSPD1, HSPE1, HSPE1-MOB4, HTR5A, HTT-AS, HUS1, HUWE1, HYCC1, HYOU1, HYPK, IBA57, IBA57-DT, IBTK, ICA1, ICAM3, ICAM4-AS1, ICAM5, ICE1, ID1, ID2, ID2-AS1, IDH2, IDH3B, IDS,
IDUA, IER3, IER3IP1, IER5, IER5L, IFFO2, IFI35, IFIH1, IFITM1, IFNAR1, IFRD1, IFT122, IFT172, IFT25, IFT56, IFT70B, IGDCC3, IGF2, IGF2BP2, IGF2BP3, IGF2R, IGFBP2, IGFBP3, IGFLR1, IGHMBP2,
IGKV2D-40, IGKV4-1, IGLC2, IGLV1-36, IGLV1-44, IGLV1-51, IGLV3-21, IGLV3-32, IGLV3-7, IGLV7-46, IGLVV-66, IGSF10, IK, IKBKB, IKBKB-DT, IKBKE, IKZF1, IKZF4, IKZF5, IL10RB, IL12RB1, IL12RB2, IL15RA, IL17RA, IL17RB,
IL17RD, IL21R, IL27RA, IL2RB, IL34, IL4I1, IL4R, IL6R, IL9R, ILF2, ILF3, ILRUN-AS1, IMMP2L, IMMT, IMP3, IMPA1, IMPDH1, IMPDH2, INAVA, INCA1, ING1, ING3, INGX, INHBB, INIP,
INKA2, INKA2-AS1, INO80B, INO80B-WBP1, INO80C, INO80E, INPP5A, INPP5B, INPP5D, INPP5K, INSIG2, INSR, INTS12, INTS13, INTS14, INTS2, INTS4, INTS5, INTS6L, INTS6L-AS1, IPO11, IPO13, IPO4, IPO7, IPO9-AS1,
IPPK, IQCB1, IQCF3, IQCF4P, IQCH-AS1, IQGAP1, IQGAP2, IRAG1-AS1, IRAG2, IRAK3, IRF1, IRF7, IRGQ, IRX5, ISCA1, ISLR2, IST1, ITFG2, ITFG2-AS1, ITGA6, ITGA9-AS1, ITGB2, ITGB3BP, ITGB8, ITPR1,
ITPR2, ITPR3, ITPRID2, ITPRIPL2, ITSN1, IVNS1ABP, JADE2, JAG1, JAGN1, JAKMIP3, JKAMP, JMJD1C, JMJD6, JMJD8, JMY, JPT1, JSRP1, JUNB, KANK2, KANK3, KANSL1, KANSL2, KANSL3, KAT7, KAT8,
KATNAL2, KATNBL1, KATNIP, KAZALD1, KAZALD1-DT, KBTBD4, KCMF1, KCNA2, KCNAB2, KCNB2, KCNC3, KCNC4, KCNIP4, KCNK1, KCNK10, KCNK12, KCNK5, KCNK6, KCNMA1-AS1, KCNMB4, KCNN4, KCNQ3, KCNQ4, KCNQ5, KCTD11,
KCTD12, KCTD15, KCTD2, KCTD21, KCTD21-AS1, KCTD5, KCTD7, KCTD9, KDELR1, KDELR3, KDM1A, KDM2B, KDM3A, KDM3B, KDM4A, KDM4B, KDM4D, KDM5B, KDM5C, KDM6A, KDM6B, KDM8, KDR, KEAP1, KHDRBS2,
KHDRBS3, KIAA0319, KIAA0753, KIAA1143, KIAA1191, KIAA1586, KIAA1755, KIAA1958, KIF19, KIF1C, KIF20A, KIF20B, KIF21A, KIF22, KIF23, KIF23-AS1, KIF26B, KIF2C, KIF9, KIFAP3, KIFC2, KIFC3, KILH, KITLG, KLC2,
KLC4, KLHDC1, KLHDC10, KLHDC8B, KLHL11, KLHL12, KLHL17, KLHL18, KLHL2, KLHL20, KLHL21, KLHL22, KLHL26, KLHL27, KLHL32, KLHL36, KLHL42, KLHL6, KLHL7, KLK2, KLK4, KLK6, KLRD1, KMT2A, KMT2C,
KMT2E, KMT5B, KNL1, KNSTRN, KNTC1, KPNA1, KPNA3, KPNA6, KPNB1, KPNB1-DT, KPTN, KRABD2, KRABD4, KRCC1, KRIT1, KRR1, KRT42P, KRTAP19-7, KRTAP5-AS1, KRTCAP2, KRTCAP3, KSR2, KTI12, L3HYPDH, L3MBTL1,
L3MBTL3, LACTB2, LAMA3, LAMB1, LAMC3, LAMP3, LAMTOR5, LAMTOR5-AS1, LANCL2, LAP3, LARGE2, LARP1B, LARS1, LAS1L, LASP1, LAT2, LATS1, LAX1, LBH, LBHD1, LBHD2, LCDR, LCK, LCN2, LDAH,
LDHA, LDHB, LDLR, LDLRAD4, LDLRAP1, LEAP2, LEF1, LEFTY1, LEKR1, LEMD1, LEMD2, LEMD3, LENG8, LENG8-AS1, LETM2, LETMD1, LFNG, LGI3, LGMN, LHX2, LHX4, LHX6, LIAS, LIFR, LIG1,
LIG4, LILRA4, LIMD1, LIMD2, LIMS1, LIN7B, LIN7C, LIN9, LINC-PINT, LINC00200, LINC00240, LINC00336, LINC00426, LINC00467, LINC00471, LINC00473, LINC00540, LINC00652, LINC00662, LINC00667, LINC00680, LINC00857, LINC00863, LINC00881, LINC00886,
LINC00933, LINC00937, LINC00958, LINC00964, LINC00996, LINC01022, LINC01029, LINC01089, LINC01115, LINC01169, LINC01231, LINC01275, LINC01278, LINC01348, LINC01356, LINC01409, LINC01410, LINC01524, LINC01558, LINC01569, LINC01619, LINC01623, LINC01635, LINC01778, LINC01844,
LINC01854, LINC01962, LINC01970, LINC02011, LINC02166, LINC02201, LINC02202, LINC02210, LINC02210-CRHR1, LINC02279, LINC02352, LINC02363, LINC02453, LINC02541, LINC02593, LINC02610, LINC02613, LINC02709, LINC02777, LINC02863, LINC02901, LINC02980, LINC02985, LINC02987, LINC03011,
LINC03021, LINC03040, LINC03052, LINC03065, LINC03146, LINGO1, LIPG, LIPT1, LIPT2, LIPT2-AS1, LIX1L-AS1, LMAN1, LMAN2, LMBR1, LMCD1, LMNA, LMNB1, LMNB1-DT, LMO2, LMO4, LMO7, LMTK1, LMTK2, LMTK3, LNC-LBCS,
LNCOC1, LNP1, LOC100131496, LOC100287290, LOC100287808, LOC100419960, LOC100422528, LOC100506235, LOC100507053, LOC100507250, LOC100652758, LOC100996437, LOC101927164, LOC101927511, LOC101927993, LOC101928053, LOC101929270, LOC101929408, LOC101929488, LOC101929538, LOC101929566, LOC101929609, LOC105369885, LOC105370947, LOC105371240,
LOC105372295, LOC105372430, LOC105372705, LOC105373888, LOC105376060, LOC105378066, LOC107984643, LOC107984918, LOC107984948, LOC107985020, LOC107985532, LOC121725015, LOC122526780, LOC124900339, LOC124900430, LOC124900521, LOC124901355, LOC124901405, LOC124902453, LOC124903031, LOC124903852, LOC124904154, LOC124904631, LOC124904695, LOC124904890,
LOC124905134, LOC124906209, LOC124907725, LOC127814295, LOC400622, LOC401442, LOC729732, LOC780529, LONP1, LONRF1, LOXL1-AS1, LPAL2, LPIN3, LPXN, LRCH4, LRFN2, LRG1, LRIG2, LRIG2-DT, LRIG3, LRIG3-DT, LRP11, LRP2BP, LRP3, LRP4-AS1,
LRP5, LRP6, LRPAP1, LRPPRC, LRR1, LRRC14, LRRC20, LRRC28, LRRC37A3, LRRC37A5P, LRRC40, LRRC41, LRRC42, LRRC46, LRRC53, LRRC57, LRRC58, LRRC59, LRRC61, LRRC7, LRRC74B, LRRFIP2, LRRK1, LRSAM1, LSG1,
LSM14A, LSM3, LSM6, LSM8, LSR, LTA4H, LTAP1, LTBP3, LTK, LTN1, LTO1, LTV1, LUC7L, LUC7L2, LUC7L3, LUZP1, LY6G5B, LYL1, LYN, LYPLA2, LYRM2, LYRM4, LYRM9, LYSMD2, LZIC,
LZTR1, MACF1, MACIR, MACO1, MAD1L1, MAD2L1BP, MAEA, MAF1, MAFF, MAGOH, MAGOH-DT, MAK16, MALAT1, MALSU1, MALT1, MAN1A2, MAN2A2, MAN2C1, MANBA, MANBAL, MANCR, MANEA, MANEA-DT, MANEAL, MANF,
MAP1LC3B, MAP1LC3B2, MAP2K1, MAP2K5, MAP2K5-DT, MAP3K5, MAP3K6, MAP3K7, MAP4K1, MAP4K3, MAP4K3-DT, MAP4K5, MAP7D1, MAP9, MAPK1, MAPK14, MAPK3, MAPK6, MAPK6-DT, MAPKAPK5, MAPKAPK5-AS1, MAPRE2, MARCHF2, MARCHF3, MARCHF7,
MARCHF8, MARCHF9, MARF1, MARK3, MARS1, MARS2, MASCRNA, MASTL, MAT2A, MAT2B, MATCAP2, MATK, MATN1-AS1, MATR3, MAU2, MB21D2, MBD4, MBD5, MBD6, MBLAC2, MBOAT1, MBTD1, MBTPS1, MBTPS2, MC1R,
MCAM, MCAT, MCCC1, MCF2L2, MCM3AP, MCM8-AS1, MCRIP1, MCRIP2, MCRS1, MCUB, MDC1, MDGA1, MDH2, MDP1, MDS2, ME2, MEAK7, MECR, MED10, MED11, MED13, MED17, MED18, MED19, MED22,
MED26, MED29, MED4, MED8, MEF2C, MEF2C-AS1, MEF2C-AS2, MEGF10, MEGF6, MEGF9, MEIS1, MEIS2, MELTF, MEMO1, MEPCE, MERTK, MESD, MEST, MET, METAP1, METAP1D, METAP2, Metazoa_SRP, METRN, METTL1,
METTL14, METTL14-DT, METTL15, METTL16, METTL21A, METTL23, METTL25, METTL26, METTL2A, METTL2B, METTL8, METTL9, MEX3C, MFAP3, MFGE8, MFN1, MFN2, MFSD1, MFSD11, MFSD12, MGA, MGAT1, MGAT3, MGAT5B, MGLL,
MGME1, MGMT, MGRN1, MGST3, MIA3, MIB1, MIB2, MICAL1, MICAL3, MICB, MICOS10-DT, MICU2, MIDN, MIEN1, MIF4GD, MIF4GD-DT, MIIP, MINCR, MINDY2, MINDY2-DT, MIPEPP3, MIR124-2HG, MIR124-3, MIR1250, MIR126,
MIR1302-3, MIR130AHG, MIR150, MIR153-1, MIR182, MIR191, MIR1915, MIR193BHG, MIR22HG, MIR301B, MIR3142HG, MIR3143, MIR3153, MIR3178, MIR3189, MIR3190, MIR31HG, MIR320A, MIR3621, MIR3678, MIR3913-1, MIR3939, MIR4277, MIR4281, MIR4449,
MIR4479, MIR4482, MIR4512, MIR4515, MIR4519, MIR451B, MIR4521, MIR4522, MIR4638, MIR4646, MIR4665, MIR4697HG, MIR4710, MIR4716, MIR4717, MIR4727, MIR4736, MIR4754, MIR4757, MIR4764, MIR4767, MIR4783, MIR5087, MIR5091, MIR5188,
MIR548AS, MIR548H5, MIR5588, MIR567, MIR5695, MIR6090, MIR638, MIR6769B, MIR6781, MIR6798, MIR6799, MIR7-3, MIR7-3HG, MIR762HG, MIR8075, MIR9-3HG, MIR933, MIR95, MIS18BP1, MISFA, MISP3, MIX23, MIXL1, MKKS, MKLN1,
MKLN1-AS, MKNK1, MKNK2, MKRN1, MKRN2, MKRN2OS, MLF2, MLH1, MLH3, MLLT6, MLNR, MLST8, MLXIP, MMACHC, MME, MMP15, MMS19, MN1, MNAT1, MNMIP1, MNS1, MNX1, MNX1-AS2, MOB4, MOCS2,
MOCS2-DT, MOCS3, MON2, MORC3, MORF4L1, MORF4L2, MOV10, MOXD1, MPC2, MPDU1, MPDU1-AS1, MPHOSPH10, MPHOSPH8, MPI, MPND, MPP2, MPPE1, MPV17, MRAS, MRC2, MRE11, MRI1, MRM2, MRM3, MROH6,
MRPL10, MRPL11, MRPL16, MRPL17, MRPL18, MRPL2, MRPL20, MRPL21, MRPL3, MRPL32, MRPL33, MRPL35, MRPL36, MRPL39, MRPL40, MRPL44, MRPL46, MRPL49, MRPL50, MRPL51, MRPL53, MRPL54, MRPL55, MRPL57, MRPL9,
MRPS11, MRPS15, MRPS16, MRPS18B, MRPS18C, MRPS22, MRPS27, MRPS28, MRPS30, MRPS30-DT, MRPS35, MRPS5, MRPS6, MRPS7, MRS2, MRTO4, MSC-AS1, MSH4, MSI2, MST1, MSTO1, MSX1, MT-ND4, MT-RNR1, MT-RNR2,
MT-TA, MT-TC, MT-TN, MT-TT, MT-TV, MT-TY, MT1E, MT3, MTCH1, MTCO1P55, MTCO3P12, MTDH, MTERF3, MTERF4, MTF1, MTF2, MTFR1L, MTFR2, MTG1, MTG2, MTHFD1, MTHFD1L, MTHFR, MTHFSD, MTLN,
MTMR9, MTND1P15, MTND5P11, MTND6P4, MTPN, MTR, MTRES1, MTRF1L, MTRFR, MTRR, MTSS1, MTX2, MUC22, MUS81, MUTYH, MVD, MX1, MXD4, MXI1, MXRA7, MYB, MYBPC1, MYD88, MYG1, MYG1-AS1,
MYH11, MYL12-AS1, MYL12A, MYL12B, MYL3, MYL4, MYL6, MYL6B, MYL6B-AS1, MYLIP, MYNN, MYO15B, MYO1B, MYO1E, MYO3B, MYO6, MYO9B, MYOF, MYOT, MYPOP, MYSM1, N4BP1, N4BP2, N4BP2L2, NAA38,
NAA50P2, NAA60, NAAA, NAB2, NABP1, NACA, NACA2, NAE1, NAF1, NAGPA, NAIF1, NALF1, NAMPT, NAMPT-AS1, NANOS1, NANOS3, NANS, NAP1L4, NAPEPLD, NAPRT, NARF, NARF-AS2, NARS1, NASP, NAT10,
NAXE, NBN, NBPF1, NBPF12, NBPF15, NBPF25P, NBR1, NCALD, NCAPD2, NCAPG, NCBP1, NCBP2, NCBP2AS2, NCEH1, NCKAP5-AS2, NCKAP5L, NCKIPSD, NCOA4, NCOA5, NCOA7, NCOR2, NCR1, NCR3LG1, NDC1, NDC80,
NDE1, NDFIP2, NDRG1, NDST2, NDUFA10, NDUFA12, NDUFA13, NDUFA2, NDUFA3, NDUFA5, NDUFA7, NDUFA9, NDUFAB1, NDUFAF1, NDUFAF2, NDUFAF3, NDUFAF6, NDUFB2, NDUFB4P9, NDUFB9, NDUFS1, NDUFS2, NDUFS3, NDUFS6, NDUFS7,
NDUFV2, NDUFV3, NEAT1, NECAB1, NEFM, NEK4, NEK8, NEK9, NELFA, NELFB, NELFCD, NELL2, NEMF, NEMP1, NEMP2, NEMP2-DT, NET1, NEU1, NEU3, NEUROG2-AS1, NFASC, NFATC2, NFE2L1, NFE2L1-DT, NFE2L2,
NFIA, NFIB, NFIC, NFIX, NFKBIA, NFKBID, NFKBIZ, NFS1, NFYC, NGFR, NHLRC3, NIBAN3, NIN, NINJ1, NIPA1, NIPA2, NIPAL3, NIPBL, NIPSNAP1, NIPSNAP3B, NIT2, NKAIN1, NKAPP1, NKILA, NKIRAS2,
NKTR, NKX1-2, NLGN2, NLK, NLRC5, NME1, NME1-NME2, NME4, NME6, NME8, NMNAT1, NMT1, NMT2, NNAT, NNT, NOAZFP, NOB1, NOC2L, NOCT, NOD1, NOL10, NOL11, NOL4L, NOL6, NOL7,
NOL8, NOL9, NOM1, NOP53, NOP56, NORAD, NOS1AP, NOS3, NOSIP, NOTUM, NPAS2, NPAT, NPHP1, NPHP4, NPR1, NPR3, NPRL3, NPTX2, NPW, NPY, NQO2, NQO2-AS1, NR1D2, NR1H2, NR1H3,
NR1H4, NR1I2, NR2F1, NR2F1-AS1, NR4A1, NR4A2, NRAV, NRBP2, NREP, NRG2, NRIP1, NRP2, NRROS, NRXN2, NSA2, NSFL1C, NSG1, NSL1, NSMAF, NSMCE2, NSRP1, NSUN2, NSUN4, NSUN5, NT5C,
NT5C3A, NT5DC1, NT5DC3, NT5DC4, NTMT1, NTNG2, NTRK1, NUB1, NUCB1, NUCB1-AS1, NUCLEOLIN, NUDC, NUDCD1, NUDCD2, NUDT1, NUDT15, NUDT16-DT, NUDT16L1, NUDT18, NUDT19, NUDT5, NUDT6, NUF2, NUFIP2, NUMA1,
NUMBL, NUP107, NUP133, NUP153, NUP155, NUP188, NUP205, NUP214, NUP35, NUP42, NUP43, NUP54, NUP58, NUP62, NUP85, NUP88, NUP93, NUP98, NUSAP1, NUTF2, NUTM2A-AS1, NVL, NXF1, OAF, OAS3,
OASL, OAZ1, OAZ2, OAZ3, OBSCN, OCIAD1, ODAD1, ODAD3, ODAD4, OGDH, OGT, OIP5, OLA1, OLFML2B, OPA1, OPRK1, OR2V2, OR2W1-AS1, OR51B5, OR51S1, OR6V1, ORC2, ORC3, ORC4, ORC5,
OS9, OSBPL1A, OSBPL3, OSBPL6, OSBPL8, OSCAR, OSCP1, OSGEP, OSGIN1, OSGIN2, OSMR, OSR2, OST4, OTUB1, OTUD1, OTUD3, OTUD4, OTUD5, OTUD6B, OTUD6B-AS1, OTULIN, OTULIN-DT, OTX2, OXA1L, OXA1L-DT,
OXCT1, OXCT2, OXCT2P1, OXLD1, OXNAD1, OXSR1, OXTR, P2RX6, P3H1, P3H4, P4HA1, P4HA2, P4HB, PA2G4, PAAF1, PABPC1, PABPC4, PABPN1, PACS2, PACSIN2, PACSIN3, PAF1, PAFAH1B2, PAG1, PAICS
